PMP2 (Saccharomyces cerevisiae): relations recorded in curated interaction databases

PMP2 interacts with ALG1 (IntAct/BioGRID) [PMID 16093310]; ALG5 (IntAct/BioGRID) [PMID 16093310]; KRI1 (IntAct/BioGRID) [PMID 16093310]; LSM1 (BioGRID) [PMID 23222640]; SSA1 (BioGRID) [PMID 22940862].